# ZNF320 (zinc finger protein 320)

Organism: Homo sapiens
Source: ChEA3 tissue library, other lower GI
Content: genes co-expressed with the factor in samples of this tissue

Co-expressed genes (300):
ZNF431, FRMD4B, RBM39, FNBP4, SHTN1, CECR2, ATXN3, OTUD7B, MPV17L, CCT6A3P, PLEKHA1, ZNF611, EXPH5, MYO5C, NPHP3, ZNF799, ST3GAL6, PRKX, ZNF432, NCBP3, DNAL1, HAUS3, USP8, ZNF826P, RNF115,
TMEM68, MDM4, ZNF440, ATP6V1C2, RNF180, MREG, ARID4B, MTA3, THEM4, ELP2, SANBR, CXorf38, TAF1D, RPS6KA5, CD200, ZNF558, SAT1, ZNF626, HOMER2, NEMF, IL20RA, SPEF2, TXK, SLC60A1, CHMP1B2P,
HOOK3, QTRT2, VPS41, SERINC5, ZNF891, ALKAL2, TRIM52, SREK1, RNPC3, GABRP, SLC25A30, GRHL2, NUP42, CEP43, MDM2, IFT56, ZKSCAN1, ZNF486, COL28A1, SRGAP3, TRMT9B, CNOT11, SEC22A, KCNG3, KLF8,
AMD1, ACSM3, AKAP19, C6orf141, ODF2L, ZMAT1, KBTBD12, ZNF814, LRGUK, GK5, RYR3, ATP6V0A2, DBT, USP49, ZNF506, ZNF546, CSPG4P12, ZNF793, ZNF397, ERC2, ILDR1, SS18L1, GVQW1, LDHAL6A, CCDC66,
NSD3, DDX52, ZNF667, GOLGA6L4, PAPSS1, CEP44, MFAP3L, RP11-632K20.7, PPM1B, N4BP2L2, GRHL1, WDR12, SPRY3, CCAR1, ZNF675, PAX2, PRRG4, CEP70, ZNF257, DMRTA1, STAU2, EHF, RBM6, GCNT2, EXOC1,
ZNF559, CRPPA, GOLGA6L9, ZNF197, ZBTB10, ZNF471, FAM177A1, ZNF83, MYLK3, EYA2, NKTR, CFAP44, XIAP, SLC33A1, ZNF253, UBE2D2, ZNF702P, SLFN12L, SCAI, PPP1R9A, RSRP1, PCDHB19P, TMEM165, ARGLU1, TADA2A,
TMEM101, PAWR, PPM1K, LIMS1, ZNF763, ICA1L, DLGAP1, UBXN10, AC074141.3, ZNF439, MPPED2, EPPIN, RHEX, DCAF4L1, RUFY3, NPFFR1, ZNF26, ZNF561, SCAF11, HERC2P9, ZCCHC4, USP47, DTWD2, TEC, SMAD9,
S100PBP, CHORDC1, CD24, SPAG1, DCDC2, BDP1, ZNF587, STX18, PDZD2, SPATA13, CTNNAL1, CCNT2, MAGI1, AC108938.5, DDI2, SERAC1, AVIL, ALG13, UBN2, NOX4, CCDC39, PLCB4, ZNF383, TMCC1, ADAT2,
ZNF562, CERT1, RBM25, ADGRG2, KRCC1, SRSF11, HERC4, FBXL20, ZNF234, POU5F1, TAPT1, VHL, SYT14, RUFY2, CTD-2331H12.5, TMEM260, MECOM, AP3B2, PNN, GTF2H2, ZBTB25, CATSPERB, TTPAL, ACP3, ZNF283,
AK7, SINHCAF, RCN2, SLTM, CEP83, ZDHHC13, MROH9, ZNF382, MLANA, RXFP1, POC1B, APPBP2, TUT7, RGS17, SRP19, SUDS3, RP11-383F6.1, FAM227A, ZNF333, ZNF841, HSP90AA1, TYW5, ZNF681, DNAH5, THUMPD1,
GATAD1, PAN3, KATNBL1, WDR19, ZNF813, PNISR, ZNF37BP, HNRNPDL, ALG11, ZNF268, DYNC2LI1, BCO2, MCPH1, LRRC1, UTP15, KHDC4, TTC17, CENATAC, SENP7, ZNF224, GP6, DDX59, SFXN2, EP400P1, TFCP2L1,
GTPBP10, POLN, DENND2C, ZNF302, HIBCH, PIGA, HMGCR, RAB21, THSD7A, PLCB1, RP11-507K12.1, RP11-437B10.1, ARHGEF35, CTD-2245F17.3, PDZD8, CTBP2, HELB, CCDC146, TMEM170A, ZNF529, ZNF816, SPATA17, RBL2, DZANK1, FYB2
